# nucleotide-excision repair, preincision complex assembly

Organism: Gallus gallus
Source: Gene Ontology annotations
Aspect: biological process
Evidence codes: IBA biological aspect of ancestor

The aggregation, arrangement and bonding together of proteins on DNA to form the multiprotein complex involved in damage recognition, DNA helix unwinding, and endonucleolytic cleavage at the site of DNA damage. This assembly occurs before the phosphodiester backbone of the damaged strand is cleaved 3' and 5' of the site of DNA damage.

Genes annotated directly (1):
- GTF2H5 (general transcription factor IIH subunit 5): involved in, IBA

Identifier: GO:0006294
Synonyms: nucleotide-excision repair, preincision complex formation
Parent terms: is a protein-DNA complex assembly; part of nucleotide-excision repair
